Set: PMC5287109-supp Gad.290940.116 Supplemental Table 1.xlsx-DMEM V MEM6 DMEM up-TargetID
Species: Homo sapiens
Database: Enrichr library Rummagene signatures
Study: PMC5287109
Set type: gene sets mined from supplementary tables of open-access papers
Resource: https://rummagene.com/

Labelled up (22):
- SYT11 (synaptotagmin 11)
- CBX1 (chromobox 1)
- ARRB1 (arrestin beta 1)
- HSPA5 (heat shock protein family A (Hsp70) member 5)
- MXD4 (MAX dimerization protein 4)
- HSPA1B (heat shock protein family A (Hsp70) member 1B)
- PSMD3 (proteasome 26S subunit, non-ATPase 3)
- TGS1 (trimethylguanosine synthase 1)
- B4GALNT1 (beta-1,4-N-acetyl-galactosaminyltransferase 1)
- PLPP2 (phospholipid phosphatase 2)
- CCDC28B (coiled-coil domain containing 28B)
- PRR3 (proline rich 3)
- DNASE2B (deoxyribonuclease 2 beta)
- AMD1 (adenosylmethionine decarboxylase 1)
- B3GAT1 (beta-1,3-glucuronyltransferase 1)
- TINF2 (TERF1 interacting nuclear factor 2)
- PPID (peptidylprolyl isomerase D)
- TRAFD1 (TRAF-type zinc finger domain containing 1)
- PPFIBP1 (PPFIB scaffold protein 1)
- HSPA1A (heat shock protein family A (Hsp70) member 1A)
- ST3GAL3 (ST3 beta-galactoside alpha-2,3-sialyltransferase 3)
- ID2 (inhibitor of DNA binding 2)
